Organism: Homo sapiens
Source: singleCellBase
Tissue: Kidney

Markers, PMID 31265809 (3):
OLFM3, PAX8, PCDH9

Cell type: Early podocytes, Kidney
Papers: In Vivo Developmental Trajectories of Human Podocyte Inform In Vitro Differentiation of Pluripotent Stem Cell-Derived Podocytes
